Organism: Homo sapiens
Source: miEAA, NPInter mature

microRNAs (10):
- hsa-miR-874-3p
- hsa-miR-612
- hsa-miR-637
- hsa-miR-2110
- hsa-miR-3153
- hsa-miR-1226-3p
- hsa-miR-627-5p
- hsa-miR-589-3p
- hsa-miR-132-3p
- hsa-miR-3174

microRNA set: HPN
